Set: presynaptic membrane
Species: Homo sapiens
Database: Harmonizome dataset SynGO Synaptic Gene Annotations
Description: A specialized area of membrane of the axon terminal that faces the plasma membrane of the neuron or muscle fiber with which the axon terminal establishes a synaptic junction; many synaptic junctions exhibit structural presynaptic characteristics, such as conical, electron-dense internal protrusions, that distinguish it from the remainder of the axon plasma membrane. (Gene Ontology, GO_0042734)
Set type: biological term
Association: gene-biological terms associations from curated gene annotations
Measurement: association by literature curation

Genes (16):
- RGS9 (regulator of G protein signaling 9)
- RGS7 (regulator of G protein signaling 7)
- EXOC3 (exocyst complex component 3)
- SNPH (syntaphilin)
- GNB5 (G protein subunit beta 5)
- PPFIA2 (PPFI scaffold protein A2)
- CTNNB1 (catenin beta 1)
- ATP2B1 (ATPase plasma membrane Ca2+ transporting 1)
- GNAO1 (G protein subunit alpha o1)
- PRRT2 (proline rich transmembrane protein 2)
- KCTD12 (potassium channel tetramerization domain containing 12)
- KCTD16 (potassium channel tetramerization domain containing 16)
- KCTD8 (potassium channel tetramerization domain containing 8)
- ATP2B2 (ATPase plasma membrane Ca2+ transporting 2)
- SEPTIN7 (septin 7)
- NAPEPLD (N-acyl phosphatidylethanolamine phospholipase D)
